Organism: Mus musculus
Source: miEAA, miRBase Seed family mature

microRNAs (3):
mmu-miR-100-5p, mmu-miR-99a-5p, mmu-miR-99b-5p

microRNA set: ACCCGUA
